GO term: formation of translation preinitiation complex
Species: Macaca mulatta
Database: Gene Ontology annotations
Description: The joining of the small ribosomal subunit, ternary complex, and mRNA.
Identifier: GO:0001731
Synonyms: formation of translation pre-initiation complex; translation preinitiation complex assembly
Parent terms: is a protein-RNA complex assembly; part of cytoplasmic translational initiation
Aspect: biological process
Evidence codes: IBA biological aspect of ancestor; IEA electronic annotation

Genes annotated directly (7):
- A0A1D5Q7H3: involved in, IBA
- DENR (density regulated re-initiation and release factor): involved in, IEA
- DHX29 (DExH-box helicase 29): involved in, IEA
- EIF2D (eukaryotic translation initiation factor 2D): involved in, IEA; IBA
- EIF2S2 (eukaryotic translation initiation factor 2 subunit beta): involved in, IBA
- EIF2S3 (eukaryotic translation initiation factor 2 subunit gamma): involved in, IBA
- MTIF2 (mitochondrial translational initiation factor 2): involved in, IEA
